# adenosine catabolic process

Organism: Drosophila melanogaster
Source: Gene Ontology annotations
Aspect: biological process
Evidence codes: IBA biological aspect of ancestor; IDA direct assay; IEA electronic annotation; IKR key residues; ISS sequence or structural similarity

The chemical reactions and pathways resulting in the breakdown of adenosine, adenine riboside, a ribonucleoside found widely distributed in cells of every type as the free nucleoside and in combination in nucleic acids and various nucleoside coenzymes.

Genes annotated directly (7):
- Adgf-B (Adenosine deaminase-related growth factor B): involved in, IEA; IBA; ISS PMID:11904370
- Ada (Adenosine deaminase): involved in, IBA
- Adgf-A (Adenosine deaminase-related growth factor A): involved in, IDA PMID:11904370; IEA; IBA
- Adgf-C (Adenosine deaminase-related growth factor C): involved in, IEA; IBA; ISS PMID:11904370
- Adgf-A2 (Adenosine deaminase-related growth factor A2): involved in, IEA; IBA; ISS PMID:11904370
- Adgf-D (Adenosine deaminase-related growth factor D): involved in, IDA PMID:11904370; IEA; IBA
- Adgf-E (Adenosine deaminase-related growth factor E): involved in, IEA

Shown not to apply (1):
- Adgf-E : involved in, IDA PMID:11904370; IKR PMID:11904370

Identifier: GO:0006154
Synonyms: adenosine breakdown; adenosine catabolism; adenosine degradation
Parent terms: is a adenosine metabolic process; is a purine ribonucleoside catabolic process
